SMARCD1 (Homo sapiens): relations recorded in MSigDB transcription factor motif sets

SMARCD1 has its expression controlled by ATF2; BACH2; CREB1; E4F1; FOXJ2; GTF3A; SOX9; SP1; ZBTB14.